upf3b
Homo sapiens, Harmonizome dataset GeneRIF Biological Term Annotations

UPF3 regulator of nonsense transcripts homolog B (yeast). This gene encodes a protein that is part of a post-splicing multiprotein complex involved in both mRNA nuclear export and mRNA surveillance. The encoded protein is one of two functional homologs to yeast Upf3p. mRNA surveillance detects exported mRNAs with truncated open reading frames and initiates nonsense-mediated mRNA decay (NMD). When translation ends upstream from the last exon-exon junction, this triggers NMD to degrade mRNAs containing premature stop codons. This protein binds to the mRNA and remains bound after nuclear export, acting as a nucleocytoplasmic shuttling protein. It forms with Y14 a complex that binds specifically 20 nt upstream of exon-exon junctions. This gene is located on the long arm of chromosome X. Two splice variants encoding different isoforms have been found for this gene. [provided by RefSeq, Jul 2008] (NCBI Entrez Gene Database, 65109)

Set type: biological term
Association: gene-biological term associations from literature-supported statements describing functions of genes
Measurement: association by literature curation

Genes (5):
SATB2, UPF1, UPF2, UPF3A, UPF3B
